# ZNF532 (zinc finger protein 532)

Organism: Homo sapiens
Source: ChEA3 tissue library, prostate
Content: genes co-expressed with the factor in samples of this tissue

Co-expressed genes (300):
ENOSF1, GTF2IRD2, CFLAR, CSPG4P12, PCSK7, NPIPB4, REV3L, GPRASP1, ARID1B, POLR2J3, MLYCD, SETBP1, MAML2, PPP1R12B, ZNF814, ZNF841, SMG6, RREB1, CARINH, CGNL1, SYNPO2, SPDYE16, ACOT11, ZNF589, SYTL4,
BAZ2B, MAGI2, ATXN1, TACC2, KANSL1, AC009060.1, TPM1, ZNF875, ECHDC2, GTF2IRD2B, GREB1, RP11-274B21.1, SORBS2, C2CD3, ZNF331, CHD9, ZBTB20, STARD9, FAM120B, LRCH3, UBAP1L, SYNE1, DMD, GK5, PBX1,
FARP1, CRISPLD2, CACNA1C, CHD2, PIEZO2, GARRE1, ZNF333, MACF1, WTIP, ZNF445, FRMD4A, MPDZ, SMG1P1, CCDC125, LSAMP, TNS1, MDM4, RIC3, AHI1, RP11-188C12.2, HOOK3, STAG3, BCAS3, ATXN3, AL136097.1,
TNRC6B, SMG1, GLB1L3, NPIPB5, LRRC37A3, AC073333.1, ZNF83, MBD5, NKTR, NR4A1, MYO9A, PAPPA, ANKRD36, ARMCX4, TNRC6C, LPP, ZNF587, RORA, DDX17, SMAD2, TSHZ2, ABCA5, MRTFB, DNHD1, PIGL,
ZNF334, TNRC6A, SLC27A1, UNC80, ACACB, SATB1, NHSL2, CATSPER2, ERVW-1, SORBS1, TRIM56, CDKL5, GOLGA8N, ABCA8, ZNF587B, MYOCD, SECISBP2, ACSF3, APOL4, COL4A3, VPS53, ARL17B, ZNF662, N4BP2L2, SNED1,
ZNF562, DIP2C-AS1, AOPEP, HIC1, PLEKHA5, RBM47, WDR27, PER2, CSRP1, CHST12, PPP1R13B, SMG1P7, SHPRH, HELB, CREBBP, NPHP3, EEF2K, RP11-9J18.1, ZFP36, RP11-10O17.1, OGG1, RNF213, GSDMB, RGPD5, VPS13D,
AP000347.2, KMT2A, PLA2R1, TTLL3, MECP2, BNC2, SMG1P3, ANO7, CFAP44, ZNF417, FGF13, REL, RILPL2, FAM241A, SLC25A27, SPDYE2, ASH1L, KLRD1, AFDN, RGPD6, NUTM2G, ZNF483, PLEKHM1P1, MYLK, BLTP1,
TPCN2, FBXL20, MPPED2, ZNF506, TRANK1, SVIL, NRIP2, CRACR2A, UTRN, PHYKPL, OPHN1, GOLGA2P5, SPDYE15, AKR1B15, ALPK1, TVP23C, TSSC2, SLC22A5, L3MBTL1, SHROOM4, CRY2, ZMAT1, TRIM38, LENG8, AKAP13,
RP11-437B10.1, ZNF827, HERC2P9, HECTD4, MYO1F, INSR, HLA-DQA1, MEIS1, ABCA6, ZNF292, METTL21A, SPATA31G1, C15orf40, ACAP1, TET2, SZT2, VMAC, DPY19L2P2, AKNA, NOPCHAP1, ZNF160, PLAGL1, CIITA, MIDEAS, ZBTB16,
PRR34, PHF21B, ATXN2, CARD8, ZNF224, CUX2, SHANK2, NBPF9, ANKRD36B, EP300, RUFY3, EGR1, EGR3, KLK4, FAM221A, ZNF493, KANK1, IL1R1, VMP1, RGPD8, ITGA1, SRRM2, MTMR10, RP11-308D16.2, EZH1,
HYPK, PEAK1, KMT2D, AGO3, INO80D, CACNB4, MYO15B, KDM4B, FOSB, TCF4, MYH11, BCAS1, CDRT4, ZNF280D, CECR7, ZNF891, ARL17A, PARD3B, TACC1, SMARCA2, ITIH5, HIF3A, OLA1P3, CLMN, TTC7B,
ZNF655, SBF2, C12orf76, ZNF586, ZZEF1, PREX2, LRRC37A2, ABI2, ALMS1, CLEC16A, LARGE1, ALG11, ATXN7, ZNF407, SLC35E3, ZFP14, SPDYE5, NOTCH2NLA, LDLRAD4, SLC27A5, SCAND2P, PCCA, THSD4, TCAF2, EFCAB12
